GO term: fructose biosynthetic process
Species: Homo sapiens
Database: Gene Ontology annotations
Description: The chemical reactions and pathways resulting in the formation of fructose, the ketohexose arabino-2-hexulose.
Identifier: GO:0046370
Synonyms: fructose anabolism; fructose biosynthesis; fructose formation; fructose synthesis
Parent terms: is a fructose metabolic process; is a hexose biosynthetic process
Aspect: biological process
Evidence codes: IBA biological aspect of ancestor; IDA direct assay; IEA electronic annotation; TAS traceable author statement

Genes annotated directly (2):
- AKR1B1 (aldo-keto reductase family 1 member B): involved in, TAS; IEA
- SORD (sorbitol dehydrogenase): involved in, IDA PMID:3365415; IDA PMID:6870831; IDA PMID:8487505; IBA; 1 more
